glucose-6-phosphate dehydrogenase activity
Homo sapiens, Gene Ontology annotations

Catalysis of the reaction: D-glucose 6-phosphate + NADP+ = D-glucono-1,5-lactone 6-phosphate + NADPH + H+.

Identifier: GO:0004345
Synonyms: 6-phosphoglucose dehydrogenase activity; D-glucose 6-phosphate dehydrogenase activity; G6PDH; glucose 6-phosphate dehydrogenase (NADP) activity; glucose-6-phosphate 1-dehydrogenase activity; NADP-dependent glucose 6-phosphate dehydrogenase activity
Parent terms: is a oxidoreductase activity, acting on the CH-OH group of donors, NAD or NADP as acceptor
Aspect: molecular function
Evidence codes: EXP inferred from experiment; IBA biological aspect of ancestor; IDA direct assay; IEA electronic annotation; IMP mutant phenotype

Genes annotated directly (2):
- G6PD (glucose-6-phosphate dehydrogenase): enables, IDA PMID:15858258; IMP PMID:2420826; EXP PMID:24769394; EXP PMID:26479991; 6 more
- H6PD (hexose-6-phosphate dehydrogenase/glucose 1-dehydrogenase): enables, IDA PMID:18628520; IDA PMID:23132696; IEA; IBA
